# PEHO syndrome

Organism: Drosophila melanogaster
Source: Alliance of Genome Resources disease annotations
Evidence codes: IEA electronic annotation

A brain disease that is characterized by extreme cerebellar atrophy due to almost total granule neuron loss.

Associated genes (1):
- CG8204 (uncharacterized protein): implicated via orthology, IEA based on HIT1 (Sce), ZNHIT3 (Hsa)

Identifier: DOID:0080539
Synonyms: infantile cerebellooptic atrophy; PEHO; progressive encephalopathy with edema, hypsarrhythmia, and optic atrophy
Parent terms: is a West syndrome; is a neurodegenerative disease; is a brain edema; is a optic atrophy
